Organism: Danio rerio
Source: Gene Ontology annotations
Aspect: biological process
Evidence codes: ISS sequence or structural similarity

Genes annotated directly (2):
- rilpl1 (Rab interacting lysosomal protein-like 1): involved in, ISS
- rilpl2 (Rab interacting lysosomal protein-like 2): involved in, ISS

GO term: protein transport from ciliary membrane to plasma membrane
The directed movement of protein from ciliary membrane to plasma membrane.
Identifier: GO:1903445
Parent terms: is a protein transport within lipid bilayer; is a establishment of protein localization to plasma membrane; is a protein localization to plasma membrane
